Gene list: cytoplasmic microtubule (GO:0005881)
Species: Caenorhabditis elegans
Database: WormEnrichr library GO Cellular Component GeneRIF
Set type: genes linked to the term through PubMed papers that mention both

Genes (81):
ptl-1 klp-11 ppfr-1 tbg-1 tba-6 sas-6 gpr-1 rpm-1 cyk-4 mei-2 dapk-1 che-10 spd-1 grdn-1 lgg-2 dlk-1 bub-3 ska-1 ran-1 nphp-2 dnc-1 lgg-1 cls-1 let-99 rab-10
klp-15 rhgf-1 zyg-1 zen-4 fis-1 cdk-1 ced-7 klp-16 mei-1 sec-10 zyg-8 mdf-1 unc-104 bmk-1 unc-116 arl-13 let-7 fkb-6 spd-2 klp-7 mec-12 air-1 gpr-2 klp-18 eff-1
lin-41 mdf-2 dhc-1 sas-5 hsp-90 tcc-1 sma-5 lin-5 tac-1 noca-1 fzr-1 daf-16 arl-8 skn-1 chc-1 ajm-1 aspm-1 pry-1 apr-1 par-1 coel-1 efa-6 mec-17 knl-1 ndc-80
mapk-15 lin-14 ptrn-1 hsf-1 plk-1 vps-39
